Organism: Homo sapiens
Source: DisGeNET, all sources
Class: Neoplastic Process

Score below 0.1, mostly text-mined (8):
- BRAF (B-Raf proto-oncogene, serine/threonine kinase)
- KRAS (KRas proto-oncogene, GTPase)
- ERBB2 (erb-b2 receptor tyrosine kinase 2)
- MYC (MYC proto-oncogene, bHLH transcription factor)
- NRAS (NRAS proto-oncogene, GTPase)
- SMARCD1 (SWI/SNF related BAF chromatin remodeling complex subunit D1)
- DERL2 (derlin 2)
- MIR223 (microRNA 223)

Disease: Serous cystadenoma, borderline malignancy
UMLS: C0334355
